ABalappapp
Caenorhabditis elegans, WormBase anatomy annotations

embryonic cell

Identifier: WBbt:0006003
Parent terms: is a embryonic cell

Genes expressed here (7):
- ceh-41 (Homeobox domain-containing protein): WBPaper00040986
- die-1 (C2H2-type domain-containing protein): WBPaper00040986
- egl-18 (Putative transcription factor egl-18): WBPaper00004833
- egl-5 (Homeobox protein egl-5): WBPaper00040986
- elt-6 (Transcription factor elt-6): WBPaper00004833
- hcp-3 (Histone H3-like centromeric protein hcp-3): uncertain, WBPaper00005281
- hlh-34 (Helix-loop-helix 34): WBPaper00061914
